# autosomal recessive spinocerebellar ataxia with axonal neuropathy 3

Organism: Rattus norvegicus
Source: Alliance of Genome Resources disease annotations
Evidence codes: IEA electronic annotation

An autosomal recessive cerebellar ataxia characterized by onset of slowly progressive axonal peripheral neuropathy in the first decade of life, evident in distal muscle weakness and atrophy and distal sensory impairment, followed by cerebellar ataxia and atrophy that has material basis in homozygous or compound heterozygous mutation in the COA7 gene on chromosome 1p32.3.

Associated genes (1):
- Coa7 (cytochrome c oxidase assembly factor 7): implicated via orthology, IEA based on COA7 (Hsa), Coa7 (Dme)

Identifier: DOID:0070465
Synonyms: COA7-RELATED CONDITION; SCAN3; spinocerebellar ataxia with axonal neuropathy 3; spinocerebellar ataxia with axonal neuropathy type 3
Parent terms: is a Autosomal Recessive Spinocerebellar Ataxia with Axonal Neuropathy
